Organism: Xenopus laevis
Source: Gene Ontology annotations
Aspect: molecular function
Evidence codes: IEA electronic annotation; IPI physical interaction; ISS sequence or structural similarity

Genes annotated directly (4):
- ccnb1.2.S (cyclin B1 gene 2 S homeolog): enables, IPI with UniProtKB:Q13635 PMID:11331587; IPI with UniProtKB:Q61115 PMID:11331587
- dhh.L (desert hedgehog L homeolog): enables, ISS; IEA
- dhh.S (desert hedgehog S homeolog): enables, ISS; IEA
- ihh.S (indian hedgehog S homeolog): enables, ISS

GO term: patched binding
Binding to a patched (ptc) protein, a receptor for hedgehog proteins.
Identifier: GO:0005113
Synonyms: ptc binding
Parent terms: is a signaling receptor binding
